Phenotype: nephron necrosis
Species: Mus musculus
Database: Mouse Genome Informatics, Mammalian Phenotype annotations of single-gene genotypes
Description: morphological changes resulting from pathological death of nephron tissue; usually due to irreversible damage
Identifier: MP:0011291
Synonyms: necrotic nephron; necrotic nephrons
Parent terms: is a abnormal nephron morphology; is a renal necrosis

Genes whose perturbation gives this phenotype (2):
- Cdh6 (cadherin 6): Cdh6<tm1Sma>/Cdh6<tm1Sma> PMID:10864459
- Uox (urate oxidase): Uox<em1Cli>/Uox<em1Cli> PMID:28729031
